Gene list: hsa-miR-188-3p
Species: Homo sapiens
Database: Harmonizome dataset TargetScan Predicted Nonconserved microRNA Targets
Link: http://www.targetscan.org/cgi-bin/targetscan/vert_70/targetscan.cgi?mirg=hsa-miR-188-3p
Set type: microRNA
Association: target gene-microRNA associations predicted using nonconserved miRNA seed sequences
Measurement: association by computational motif search

Genes (451):
CWC27, LCLAT1, SNX24, SBDS, CCL11, ZNF426, CACNG2, MRPS30, ZNF705A, ZNF705D, TRIM5, ZFYVE16, WBP11, APLF, KCNMB3, ALKBH8, SUCLG2, CDK1, TTC17, ZNF14, OXGR1, MRPL14, SMPDL3A, ZNF26, EVI2B,
MTAP, CCR6, GID4, ELOVL5, RAD21, ZNF253, BECN1, EOGT, ARL13B, ZNF177, ZNF175, CCDC148, ANGPTL3, PATL2, PDX1, ZNF506, UBXN2B, APP, PHEX, ZNF559-ZNF177, CCDC172, CALCRL, PIK3IP1, GTPBP4, PRKD1,
GPATCH2L, C10orf53, CEBPG, GLRX5, MAPK13, IL1RAP, ARL4A, PRMT3, ZNRF1, NCAPG2, NHLRC1, ZNF181, ZNF732, GPNMB, ZNF180, NUDCD2, ZFP30, PXYLP1, TACR2, PCDH11X, PCDH11Y, MOXD1, ZYG11B, EXT2, ZNF268,
SUCO, ZNF302, RAB26, KNSTRN, THEMIS2, NUCKS1, KIF24, LGR4, ARPC4-TTLL3, MUM1, TRH, NUP43, TMEM52B, ZNF569, TTLL3, POLDIP3, PML, CT47A7, CT47A3, SLC9B2, CLCC1, CT47A2, CT47A1, QSOX1, ZWINT,
FAM221B, CT47A9, CT47A8, PAX5, RAB14, CT47A4, CYB561, NTRK1, WRAP73, CT47A6, CT47A5, KDM4C, SYT13, GLT1D1, ABCB11, TMED3, ZFP1, CFAP418, SHROOM4, TIMM17A, CT47A10, KRABD4, IL5RA, ZNF583, CT47B1,
PCNX3, CT47A11, COL4A5, PEG3, ZNF460, DCX, SLC39A9, C3orf38, ERVFRD-1, FGF19, MOB3B, DCTN5, ZNF559, ZNF551, FAM76A, ZNF585A, CDK13, MED8, SUMF2, GCC1, MAST4, SLK, ADAP2, RPL31, PARP14,
SPTY2D1, KCNN1, NEDD9, CASP2, HINT3, CISD3, KIAA1143, ZNF80, ESAM, DEPDC1, OSBP, DNMT3A, RHPN1, ZNF37A, C1orf115, GPR176, RFK, ANKRD6, RAD23B, TUFM, RIC1, TET1, NAALAD2, MARCO, SIAE,
ATP11C, IL31, KPNA6, TATDN2, WBP2NL, MXD3, ZNF700, ALKBH3, SSBP2, RUFY3, CREM, BAZ2B, LIG3, ZNF594, DNAL4, DIDO1, ENDOD1, ZNF439, STAU2, TTC33, DIP2A, YIPF5, ZNF776, COG3, C1QTNF9,
TRIM49D1, PARP16, LRSAM1, PRKAG1, SAMM50, RNF168, MELTF, TRIM49D2, THTPA, ZDHHC23, AGAP3, GRIA4, MAGEE2, KLHL14, RPP25L, EHD1, TRIM49C, GAB3, MR1, PRSS54, BRK1, ENSA, HFE, CCDC69, IL13RA1,
SIRPB1, TRIM49, LETMD1, ARRDC3, SLC8A3, C10orf55, MYORG, ICA1L, DNHD1, ZNF768, EMP1, FBXW10B, APOBEC4, UBAC2, ALDH1B1, ALG10, ALDH1A3, SDR42E1, KLHL18, ZNF586, DDX11, DNAJB2, KCNJ9, RHBDF2, HPGDS,
ZNF530, SLC22A13, ZNF711, SLC16A7, ESM1, ZNF140, NFYB, ZFP41, PKHD1L1, UBQLN4, TCEANC, MMAB, LRCOL1, NDFIP2, PCP4L1, ZNF780A, FAM131A, RAB11FIP3, SYTL2, HOXA11, MUC21, STK38, TMEM35A, CELSR1, ALDH1A2,
TNFSF4, SUGCT, ZNF641, GFI1, SLC35E3, ZNF483, KLHL25, PLXDC1, TRIM48, FRG2C, FCAMR, HADH, ABCC5, ODAD1, TBX10, FRG2, SLC4A7, RECQL4, SAMD8, MAFK, WDR4, PABIR3, MRM2, LINC01588, TANC1,
ERGIC1, DELE1, DDHD1, ZFP3, HNRNPH3, ZNF714, PIP4P1, CLMP, RPL22, NAGA, UNC5D, RALB, SAR1A, MASP1, SNPH, SHKBP1, FCSK, PSIP1, TJP2, ATG14, SYNDIG1L, MTA2, PPM1E, DENND5B, CNKSR2,
CSF1, MED1, PDIK1L, JPT2, HAUS5, MIER2, ANKRD33B, PROSER1, KLHDC8B, CRPPA, GRIP2, TP63, SLC9A5, DEAF1, ZFP36L2, TMEM186, FLRT2, ACTBL2, AKAP12, SLA, MON1A, RAB30, PPP1R9A, GIMAP8, FABP4,
NPLOC4, PRKAR2A, RBM47, ZC3H12B, METTL16, ZNF106, BARX2, GOLGA6L9, METTL15, GUCY1A1, ARHGEF28, PPP1R1A, PAFAH2, OPA1, CFAP263, KCNQ4, DNAJB12, SEZ6, NSG1, SPIN3, GFAP, MCU, PADI1, ALOX5, RNF145,
SLC35A2, RAPGEF1, CPNE5, DKK2, TRIM23, RGL2, ZNF780B, SLC36A1, AIRIM, CALCOCO1, AFG1L, PTPN12, FBXO24, STRN3, OTUD1, TEDC1, ELMOD3, PRKACB, WTIP, NAGLU, FIGNL1, SLC26A7, MARCHF8, NXNL2, KDM7A,
LY75, PRSS53, CENPN, CYREN, HSP90B1, ZNF697, ZNF407, FGF14, EXOSC3, ACTR1B, TARS1, ZNF853, SLC38A2, DST, PTH2R, WDR36, ANTXR1, TAB1, ALDH5A1, PLPPR2, KIAA0319L, MSL1, DDX6, EEF1AKMT3, AADAC,
PLCB2, RADX, HNRNPH2, CHRDL1, FCGR3B, PCTP, MRPL32, VPS13A, BAG1, PTS, AHR, CYP27C1, LUC7L, SLC52A1, DCAF6, ADO, SLC13A5, SCMH1, DDHD2, INTS6L, RYBP, DTWD2, DOK7, TSPAN17, TRIM4,
NOTCH3
